XTP diphosphatase activity
Candida albicans SC5314, Gene Ontology annotations

Catalysis of the reaction: XTP + H2O = XMP + H+ + diphosphate.

Identifier: GO:0036222
Synonyms: XTP pyrophosphohydrolase activity; XTPase activity
Parent terms: is a nucleoside triphosphate diphosphatase activity
Aspect: molecular function
Evidence codes: IBA biological aspect of ancestor

Genes annotated directly (1):
- HAM1 (nucleoside triphosphate pyrophosphohydrolase): enables, IBA
